Transcription factor: SHOX2 (SHOX homeobox 2)
Species: Homo sapiens
Database: ChEA3 tissue library, brain
Content: genes co-expressed with the factor in samples of this tissue

Co-expressed genes (300):
XKR7 EBF3 AFAP1 TUBB3 GPR142 MAB21L1 CHRNA1 DBN1 MAFA INSM1 BHLHE23 GMIP MICAL1 NTRK1 NEUROG1 RP11-295P22.2 NEUROD4 PCBP4 ASCL1 NHLH1 FSCN1 PTPRS CACNA1H EIF4G2 ROBO1
TNPO1 GPRIN3 CELSR3 IGFBPL1 EBF1 LHX4 CHST8 EFNA2 ACLY DISP3 PHLDA2 GFRA1 HBD POU4F3 RPS11P1 CRMP1 GPC2 FOXL2 GRIN2D NHLH2 RP11-304C16.2 MAGED4 CDH24 TLX2 HEPACAM2
TMEM132A DPYSL3 HNRNPK MAGED4B YWHAQ DCHS1 C1QL4 VSX2 RPS27A INA CACNG4 ISL2 THSD7A MIB1 AKT1 TRIM28 AGRN HTR3A MAB21L2 CHD4 PLPPR3 STC2 HMX1 TUBB2B KRT8P5
P2RX3 SPON2 UBA1 BAG6 IGSF3 SEC61A1 PLXNA1 TACR1 TTYH3 AL034550.1 SEMA6C RGMB BCAP31P2 CSPG4P3Y CH17-164J11.1 PHOX2B MAST2 PTH PPP1R17 VAT1 SHD FADS2 NES MAPK8 CSDE1
B2M EIF4G1 PDIA3 EEF2 ARSF PLXNA3 IGLON5 FUT7 PRSS12 H4C2 ZMIZ1 CALR PKDCC YKT6 LOXL1 FLNC DLL3 ONECUT2 CNOT12 NGFR HSPA5 LDB1 MAZ ULBP2 APC2
CARM1 STRN4 LLGL1 RAVER1 BASP1 HOXD11 SOX14 NKX6-1 MMP15 MAP6 MCL1 GAA DRGX PPP1R18 TENM3 H2BC21 MEGF6 TBC1D16 ASIC1 HNRNPL MAGED1 FAM20C AC116050.1 NKX1-1 PLD3
GNG2 KHSRP CCDC80 PRRC2A CIMIP1 TMSB10 SIX1 CCDC50 UTS2R BCL9L DRD2 MSC PKIA SLC4A2 FP325331.1 SIM1 LAMP1 GPSM1 MSN NXPH4 CTNND1 PCDHB5 TM9SF3 NEO1 C19orf48P
TSSK5P H2AC6 DPYSL5 P4HB RP11-304C16.3 PRRC2B CHRNA3 GANAB PANK3 TUBB RBM46 HLA-A H2BC7 ABL1 NTN3 MYT1 SNHG32 THSD7B GABARAPL3 SLC16A3 TRAF4 CLIC4 ALKAL2 VANGL2 TSPAN17
LTBP4 WDR6 H3C11 ARL5B KIF21B PBX3 GREB1L GTF2I SH3PXD2B DDR2 DOT1L GNAI2 PLP2 AFDN TCIRG1 MATCAP1 GSK3B KDM1A VIM TPM4 RAI1 FNBP1L DUSP4 TET3 CELF3
GNS FLNA EVX1 CRACD IGF2R TLE4 TGFB1 LYPD1 PCDHB8 MYL6 SLC44A3 HDLBP KDM6B NANOS3 ANKRD52 VENTXP3 MAN1B1 EXOC7 COPA C19orf67 MANEAL MEIS3 VCP SLC35E2B CEP170
ANKRD50 LASP1 H4C8 AFF4 PRKCSH FTH1 RP11-262H14.5 COL6A1 IL32 TRAK1 UBE2H TUBB4BP7 DDX17 TBX2 GALNT2 MT1P3 PTP4A1 PRPH HOXA10 STBD1 FOXL1 CTNNB1 ROBO3 CANX NDOR1
NOTCH1 NCKAP5L GOLGA8F SEC16A GDAP1L1 CD247 TMEM107 UBE2Z NT5DC2 SLC34A3 TMEM132E SBK1 DPYSL4 MEST GRAMD1A SDK1 PRKCI ZNF664 RNF40 SELENON IRAK1 FASN VWFP1 SH3BP4 SLC17A6
